microRNA set: Ppm1f
Species: Mus musculus
Database: miEAA, miRTarBase mature

microRNAs (10):
mmu-miR-324-3p, mmu-miR-136-5p, mmu-miR-124-3p, mmu-miR-329-3p, mmu-miR-541-5p, mmu-miR-412-3p, mmu-miR-1983, mmu-miR-362-3p, mmu-miR-743a-3p, mmu-miR-743b-3p
